# peptidyl-serine autophosphorylation

Organism: Escherichia coli K-12
Source: Gene Ontology annotations
Aspect: biological process
Evidence codes: IDA direct assay

The phosphorylation by a protein of one or more of its own serine amino acid residues, or a serine residue on an identical protein.

Genes annotated directly (2):
- hipA (serine/threonine-protein kinase toxin HipA): acts upstream of or within, IDA PMID:17041039
- hflX (ribosome rescue factor HflX): acts upstream of or within, IDA PMID:27398305

Identifier: GO:0036289
Synonyms: serine autophosphorylation
Parent terms: is a peptidyl-serine phosphorylation; is a protein autophosphorylation
